Organism: Arabidopsis thaliana
Source: Gene Ontology annotations
Aspect: biological process
Evidence codes: IDA direct assay

Genes annotated directly (1):
- DL1 (dynamin-like protein): involved in, IDA PMID:25234576

Further genes annotated to more specific terms (7):
- AT1G05210 (Transmembrane protein 97, Putative)
- AT1G05220 (Transmembrane protein 97, Putative)
- AT1G33265 (Transmembrane proteins 14C)
- AT2G32380 (Transmembrane protein 97, Putative)
- AT2G38550 (Transmembrane proteins 14C)
- AT4G39690 (MICOS complex subunit)
- ATS1

GO term: regulation of lipid localization
Any process that modulates the frequency, rate or extent of lipid localization.
Identifier: GO:1905952
Synonyms: regulation of lipid localisation
Parent terms: is a regulation of localization
Regulates: regulates lipid localization
Child terms with annotated genes: regulation of lipid transport (6); negative regulation of lipid localization (1); positive regulation of lipid localization (2)
